GO term: positive regulation of cell-matrix adhesion
Species: Macaca mulatta
Database: Gene Ontology annotations
Description: Any process that activates or increases the rate or extent of cell adhesion to an extracellular matrix.
Identifier: GO:0001954
Synonyms: up regulation of cell-matrix adhesion; up-regulation of cell-matrix adhesion; upregulation of cell-matrix adhesion
Parent terms: is a regulation of cell-matrix adhesion; is a positive regulation of cell-substrate adhesion
Regulates: positively regulates cell-matrix adhesion
Child terms with annotated genes: positive regulation of focal adhesion assembly (16); positive regulation of endothelial cell-matrix adhesion (5); positive regulation of smooth muscle cell-matrix adhesion (1)
Aspect: biological process
Evidence codes: IBA biological aspect of ancestor; IEA electronic annotation

Genes annotated directly (1):
- CCL28 (C-C motif chemokine ligand 28): involved in, IBA; IEA

Genes annotated directly: involved in, IEA (15):
- CCL21 (C-C motif chemokine ligand 21)
- CD36 (CD36 molecule)
- CD3E (CD3 epsilon subunit of T-cell receptor complex)
- CDH13 (cadherin 13)
- CDK6 (cyclin dependent kinase 6)
- EPHA1 (EPH receptor A1)
- FERMT1 (FERM domain containing kindlin 1)
- FUT1 (fucosyltransferase 1)
- GSK3B (glycogen synthase kinase 3 beta)
- JUP (junction plakoglobin)
- PLEKHA2 (pleckstrin homology domain containing A2)
- PTK2B (protein tyrosine kinase 2 beta)
- PTPRJ (protein tyrosine phosphatase receptor type J)
- SKAP1 (src kinase associated phosphoprotein 1)
- UTRN (utrophin)

Further genes annotated to more specific terms (20):
WNT4 PLPP3 MYOC ROCK1 GFUS VEGFA THY1 ABL1 ANKRD28 RRAS HRG NRP1 COL16A1 TSC1 PPM1F EFEMP2 FERMT2 RIN2 TEK KDR
